Organism: Drosophila melanogaster
Source: Alliance of Genome Resources disease annotations
Evidence codes: IEA electronic annotation

Associated genes (4):
- CG9095 (uncharacterized protein): implicated via orthology, IEA based on CD46 (Hsa)
- Hasp (Hig-anchoring scaffold protein): implicated via orthology, IEA based on Cfh (Mmu)
- Snmp1 (Sensory neuron membrane protein 1): implicated via orthology, IEA based on CD36 (Hsa)
- Snmp2 (Sensory neuron membrane protein 2): implicated via orthology, IEA based on CD36 (Hsa)

Further genes annotated to more specific terms (2):
CG34355 knk

Disease: hemolytic-uremic syndrome
A kidney disease that is characterized by hemolytic anemia, thrombocytopenia, and renal failure caused by platelet thrombi in the microcirculation of the kidney and other organs.
Identifier: DOID:12554
Synonyms: Gasser's syndrome; Gasser syndrome; haemolytic-uraemic syndrome; typical hemolytic uremic syndrome
Parent terms: is a syndrome; is a uremia; is a hemolytic anemia; is a Thrombotic Microangiopathies
Child terms with annotated genes: atypical hemolytic-uremic syndrome (4)
